Curated Gene Ontology annotations of one organism
Evidence codes: ISS sequence or structural similarity

L-tryptophan catabolic process (biological process, GO:0006569)
- kynA (Tryptophan 2,3-dioxygenase): involved in, ISS
- kynB (Kynurenine formamidase): involved in, ISS

glycerol metabolic process (biological process, GO:0006071)
- glpK (Glycerol kinase): involved in, ISS

L-tryptophan 2,3-dioxygenase activity (molecular function, GO:0004833)
- kynA: enables, ISS

arylformamidase activity (molecular function, GO:0004061)
- kynB: enables, ISS

glycerol kinase activity (molecular function, GO:0004370)
- glpK: enables, ISS

heme binding (molecular function, GO:0020037)
- kynA: enables, ISS

protein homodimerization activity (molecular function, GO:0042803)
- hemF (Oxygen-dependent coproporphyrinogen-III oxidase): enables, ISS

transaldolase activity (molecular function, GO:0004801)
- tal (Transaldolase): enables, ISS

Organism: Burkholderia orbicola MC0-3
